Gene list: A673
Species: Homo sapiens
Database: Harmonizome dataset Sanger Dependency Map Cancer Cell Line Proteomics
Link: https://cellmodelpassports.sanger.ac.uk/passports/SIDM00848
Set type: cell line
Association: gene-cell line associations by differential expression of genes across cell lines
Measurement: protein expression by mass spectrometry

Higher abundance (98):
RIOK2, PNO1, RABGAP1, SORD, SLFN11, SRBD1, DYNC1H1, AMPD2, SNAP23, PSMB5, KIFC1, BICD2, HERC1, UBR4, CAD, RIF1, PTPRA, SLC5A6, PDCD2, IPO5, CKAP5, ARHGAP17, ARMCX4, NCAPD3, SLC27A2,
CHORDC1, DYNC1LI1, APOC2, SNX18, URB1, FXR2, USP3, PLD3, SUGT1, DNMT1, HMGN3-AS1, ARPC1A, DOCK5, PPIL4, DNAJA1, COL19A1, PPP1CC, NOSIP, DNAJC12, ZFAND5, LOC105369971, DYNC1I2, ARFGAP2, DPYSL2, RAB27A,
CFDP1, GSTM4, API5, LYRM2, KATNAL2, TJP3, NUDT1, PAPSS1, EDIL3, SAR1A, EPB41, RABL6, CBFB, SV2A, CASP7, MAP1A, ZBTB38, P3H2, FDX1, IGF2BP1, GLG1, UBE2S, NCAPH2, DCUN1D5, VCP,
RNF2, PPM1F, STAMBPL1, HEATR3, CSRP1, FHL3, IL1RAP, ULK3, CARHSP1, RDX, CD99, VIS1, METTL2B, FCGRT, KDSR, HOOK1, CAPRIN1, MCMBP, NIF3L1, KCMF1, NFIX, CTSH, CHGA

Lower abundance (96):
ACAA1, ACADM, ANK3, APBB1IP, ATP1B1, BCL2L1, BPHL, BRCC3, CA8, CASK, CD276, CD47, CD58, CIP2A, CNTRL, COA3, COL14A1, COL6A3, CREBBP, DBH, DCBLD2, DHRS7, DNTTIP1, DUS2, DYNLT3,
EBAG9, EEF2K, EFNB3, EHBP1, EPCAM, FBXO28, FKBP10, GAA, GAMT, GM2A, GOLM1, GRP, GSE1, GTF2H1, HELZ, HEXA, HMGCL, IL6ST, JADE3, LHPP, LIMD1, LNPEP, MACF1, MANBAL, MARS2,
MB21D2, MED17, MRPL30, MYOF, MZT2A, NAT14, NCAM1, NDUFB6, NPC2, NUDT9, NUP210, OPTN, OS9, PIK3C2B, PIK3R2, PIP4K2A, PLS1, PROCR, PSMB9, PTPRC, QPCTL, RASGRP2, RMND1, ROBO1, RPS15,
SASS6, SDAD1, SERPIND1, SETD2, SLC12A7, SPG7, STIM1, STX3, STX4, SUCLG1, SUCLG2, SUN5, SWAP70, SYVN1, TAF15, TICRR, TIFA, TMF1, UPF2, XRN1, ZNF800
